# Intermittent diarrhea

Organism: Homo sapiens
Source: Human Phenotype Ontology gene annotations

Repeated episodes of diarrhea separated by periods without diarrhea.

Genes with this phenotype in their diseases (27):
- KRAS (KRas proto-oncogene, GTPase): Familial pancreatic carcinoma (ORPHA:1333, occasional)
- ETFB (electron transfer flavoprotein subunit beta): multiple acyl-CoA dehydrogenase deficiency (OMIM:231680, 2/4)
- NHEJ1 (non-homologous end joining factor 1): Cernunnos-XLF deficiency (OMIM:611291, 1/1)
- TP53 (tumor protein p53): Familial pancreatic carcinoma (ORPHA:1333, occasional)
- ETFA (electron transfer flavoprotein subunit alpha): multiple acyl-CoA dehydrogenase deficiency (OMIM:231680, 2/4)
- BRCA2 (BRCA2 DNA repair associated): Familial pancreatic carcinoma (ORPHA:1333, occasional)
- BRCA1 (BRCA1 DNA repair associated): Familial pancreatic carcinoma (ORPHA:1333, occasional)
- ETFDH (electron transfer flavoprotein dehydrogenase): multiple acyl-CoA dehydrogenase deficiency (OMIM:231680, 2/4)
- PALLD (palladin, cytoskeletal associated protein): Familial pancreatic carcinoma (ORPHA:1333, occasional)
- CDKN2A (cyclin dependent kinase inhibitor 2A): Familial pancreatic carcinoma (ORPHA:1333, occasional)
- ATRX (ATRX chromatin remodeler): Neuroendocrine tumor of stomach (ORPHA:100075, frequent)
- RABL3 (RAB, member of RAS oncogene family like 3): Familial pancreatic carcinoma (ORPHA:1333, occasional)
- COG4 (component of oligomeric golgi complex 4): COG4-CDG (ORPHA:263501, frequent)
- POLG (DNA polymerase gamma, catalytic subunit): mitochondrial DNA depletion syndrome 1 (OMIM:603041)
- FLT3LG (fms related receptor tyrosine kinase 3 ligand): immunodeficiency 125 (OMIM:620926, 1/1)
- DOCK2 (dedicator of cytokinesis 2): DOCK2 deficiency (OMIM:616433, 1/5)
- UBE3C (ubiquitin protein ligase E3C): neurodevelopmental disorder with absent speech and movement and behavioral abnormalities (OMIM:620270, 1/3)
- G6PC1 (glucose-6-phosphatase catalytic subunit 1): glycogen storage disease due to glucose-6-phosphatase deficiency type IA (OMIM:232200)
- SMAD4 (SMAD family member 4): Familial pancreatic carcinoma (ORPHA:1333, occasional)
- GATA6 (GATA binding protein 6): Pancreatic hypoplasia-diabetes-congenital heart disease syndrome (ORPHA:2255, frequent)
- ATP6V0A1 (ATPase H+ transporting V0 subunit a1): neurodevelopmental disorder with epilepsy and brain atrophy (OMIM:619971, 1/2)
- ACSF3 (acyl-CoA synthetase family member 3): Combined malonic and methylmalonic acidemia (ORPHA:289504, occasional)
- ZNFX1 (zinc finger NFX1-type containing 1): immunodeficiency 91 and hyperinflammation (OMIM:619644, 1/4)
- TLK2 (tousled like kinase 2): intellectual developmental disorder, autosomal dominant 57 (OMIM:618050, 1/2)
- PALB2 (partner and localizer of BRCA2): Familial pancreatic carcinoma (ORPHA:1333, occasional)
- TYMP (thymidine phosphorylase): mitochondrial DNA depletion syndrome 1 (OMIM:603041)
- RNF31 (ring finger protein 31): immunodeficiency 115 with autoinflammation (OMIM:620632, 1/1)

Identifier: HP:0002254
Synonyms: Episodic diarrhea; Episodic diarrhoea; Intermittent diarrhoea
Parent terms: is a Diarrhea
